Organism: Homo sapiens
Source: Harmonizome dataset GeneRIF Biological Term Annotations
Set type: biological term
Association: gene-biological term associations from literature-supported statements describing functions of genes
Measurement: association by literature curation

Genes (7):
CYP2B6 TSHR SLC5A5 APOA1 ABCC10 ABCB1 HCP5

Set: nevirapine
